GO term: choline catabolic process
Species: Rattus norvegicus
Database: Gene Ontology annotations
Description: The chemical reactions and pathways resulting in the breakdown of choline (2-hydroxyethyltrimethylammonium), an amino alcohol that occurs widely in living organisms as a constituent of certain types of phospholipids and in the neurotransmitter acetylcholine.
Identifier: GO:0042426
Synonyms: choline breakdown; choline catabolism; choline degradation
Parent terms: is a choline metabolic process; is a biogenic amine catabolic process
Aspect: biological process
Evidence codes: IDA direct assay; ISO sequence orthology; NAS non-traceable author statement; TAS traceable author statement

Genes annotated directly (2):
- Dmgdh (dimethylglycine dehydrogenase): involved in, TAS PMID:1710985; ISO
- Sardh (sarcosine dehydrogenase): involved in, IDA PMID:2417560; NAS PMID:9839943
